Organism: Homo sapiens
Source: Harmonizome dataset HPO Gene-Disease Associations
Set type: phenotype
Association: gene-phenotype associations by mapping disease genes to disease phenotypes
Measurement: association by data aggregation

Genes (2):
GBA1 IRF4

Gene set: multiple myeloma
A bone marrow-based plasma cell neoplasm characterized by a serum monoclonal protein and skeletal destruction with osteolytic lesions, pathological fractures, bone pain, hypercalcemia, and anemia. Clinical variants include non-secretory myeloma, smoldering myeloma, indolent myeloma, and plasma cell leukemia. (WHO, 2001). A myeloma that is located_in the plasma cells in bone marrow.|A malignancy of mature PLASMA CELLS engaging in monoclonal immunoglobulin production. It is characterized by hyperglobulinemia, excess Bence-Jones proteins (free monoclonal IMMUNOGLOBULIN LIGHT CHAINS) in the urine, skeletal destruction, bone pain, and fractures. Other features include ANEMIA; HYPERCALCEMIA; and RENAL INSUFFICIENCY. (Experimental Factor Ontology, EFO_0001378)
Link: http://compbio.charite.de/hpoweb/showterm?id=HP:0006775
